Organism: Homo sapiens
Source: Harmonizome dataset GTEx Tissue-Specific Aging Signatures
Set type: tissue sample
Association: gene-tissue sample associations by differential expression of gene across tissue samples
Measurement: gene expression by RNA-seq

Increased expression (250):
TFAP2B, RASEF, CDKN2A, HOXD10, PYHIN1, EDA2R, RASGEF1C, KIF5A, CORO2B, PARP8, HAND2, SHH, HLA-DOA, HAND2-AS1, MIR34AHG, NTM, RAP1GAP2, NTNG1, OPCML, PTCHD4, HNF4G, FRMD5, PAPPA, GAP43, BRSK1,
SLC6A15, MGAT4C, MIR3142HG, CSMD3, L1CAM, HOXD9, COL7A1, CIITA, DNM3, GSAP, ZMAT3, ATP2B2, SLC35F3, CYFIP2, DLGAP1, ACP6, TNFRSF19, LINC00327, PLEKHH1, NIM1K, PTPRZ1, PLEKHG4B, AKAP19, DAB1, COBL,
INSC, PCDHA3, GSTO2, ANKRD6, APOBEC3H, DIRAS3, TMOD2, PCDHA2, AQP11, FREM2, KCNMB4, RFX5, GDPD2, RUNX2, PLAG1, GRIK2, CD74, MGAT5B, TLE1, MYO5A, SH3BP2, DDB2, MMP17, FAM181B, DSC3,
APOBEC3G, PPFIBP2, STEAP1B, PCDHB6, PPP2R2B, TRAM1L1, GRIK3, NAT14, FHDC1, NEFL, ITGB4, BHLHE22, ADGRB3, REC8, TVP23A, RASGRF1, MROH7, RXRG, EPS8L2, LINC01550, GRIK4, ADAM23, FAM135B, HLA-DMA, SMIM5,
PCDHB17P, ARHGEF4, ITGB8, GPC5, ARAP2, FIGN, GALR1, SPIB, SOX2-OT, SYT10, PCDHA10, PARP10, F2RL2, LINC00466, PCDHA6, FLRT1, MOXD1, GFRA3, HLA-DMB, FGF5, EPHA6, TMEM229B, CNTN2, SYP, PRIMA1,
CHL1-AS1, XKR4, LRRCC1, HLA-DRB1, BTC, PCDHB2, ZNF541, TRPS1, SNORA63B, NEDD4L, SYCP2, SORCS1, FAM163B, MTSS2, PDE1C, LINC01139, ABCB4, ABCB5, KCTD1, ZNF516, LRCH3, ACOT11, WDR97, RND2, ESPN,
LOC283387, CAPN5, SLC9A3, LOXL3, IL34, DRAXIN, UBA7, C1orf198, STK32A, RADX, TRIM9, RTP4, ABCG2, MNMIP1, LSAMP, CEBPB-AS1, SAXO4, NALCN-AS1, HLA-DPB1, ARRDC4, STOX2, MAP4K5, LINC02987, CCL28, TCF7,
PLAAT4, SCN9A, SCN5A, LRP1B, INPP4A, LRRTM2, PATL2, ADD3, CCDC181, HLA-DPA1, NR2F2-AS1, CACNA1D, PRLR, PCDHB8, CADM1, AP3M2, MAN2A2, FDXR, DRD2, CFHR1, ME3, MYO1E, TP53INP2, TCEAL7, LOC100421173,
ARMCX4, APOBEC3F, CNIH3, LRRTM4, ST3GAL6, HAP1, DOK6, SLF2, STARD13-AS, ANK3, STARD13, GSN-AS1, TBC1D32, GGT1, BEX1, TFAP2E, SHISAL2A, EPHA3, PCDH10, ENO4, FCHSD1, PSMB9, NRXN1, KIRREL3, CC2D1A,
TMEM176B, LOC105370997, SLC6A13, MIR663AHG, STARD4-AS1, TOX3, KLHL14, SLC35F1, CDKN2B-AS1, HLA-DQA1, F2R, TP53INP1, SLC15A3, APC2, NUDT3, PCDH9, TSGA10, ALK, GDNF, LINC00173, SCN2A, LACC1, FBXO2, ALCAM, PUS7L

Decreased expression (249):
TMEM132C, ZNF518B, AK4, ITGB5, PRKAG2, WSB2, TGFA, PTS, CCDC192, TESK2, PCSK6, AVEN, ZDHHC3, ELOA, KDM7A-DT, GJA4, CLDN14, RNF7, SEPTIN11, PLPP3, CCDC6, SQOR, ETFA, SLC2A4, PLIN5,
C19orf12, PEDS1, VLDLR, ABHD5, NKIRAS1, KCMF1, SERBP1, RNF10, PI15, FZD5, SIRPA, ELOVL1, MSRA, RANBP17, ARPC5L, BOK, PPP1R16B, SSTR2, THRB, ZDHHC14, NACC1, ADRA2C, NOL7, GRK5, MOB3B,
SH3BGRL2, ATP6V1H, UCHL3, S100A1, ABCG1, TIE1, DDAH1, TMEM243, VPS37C, NANOS1, PEA15, RILP, ZBTB7B, MYO1B, PLA2G2A, GPAT3, MTHFS, SMAGP, DYRK3, GDE1, ACOX1, TMEM250, SLC35C1, KCNK3, ACSL1,
UBE2F, MMADHC, BAG5, PRXL2A, DIRAS2, LPL, AGTR1, ATP9A, RHEB, HMCES, VDAC1, EMC3, SCN4A, CDYL2, AKIRIN1, DGAT2, PROCR, UNC119, MAP7D1, LGI3, MEDAG, PLEKHF1, CHEK2, MED8, DPH3,
HAPSTR1, NPR1, CLEC16A, AP3S2, ENPP2, TERF2, MN1, UQCRFS1, KREMEN1, ESYT1, PARK7, MLIP, VDAC2, ESRRA, AGPAT4, UBE2G1, FAM234A, GHR, DMTN, ABL1, NPY, UBA2, HSPA4, COL12A1, HAGH,
NKIRAS2, VKORC1L1, CIAO1, TOR1B, PPA1, MRPL50, SLC25A33, WASF3, DIAPH2, PHF23, ACAA2, ELK1, TMEM158, C15orf61, SPART, GNE, SPTB, UBAP1, TNFRSF8, PPP3R1, LINC00619, COA8, YWHAG, FAM124B, PRDX6,
PRUNE2, BCL7A, MGLL, ECHS1, COL4A4, SRP68, CDC42EP2, NDUFAF4, TPST2, ANGPTL4, STOM, TIMM23, ZNF551, NCK1, DERA, CTBP2, MYLIP, CENPN, LGALS8, TNMD, ECEL1, SLC25A10, PCOLCE2, UGP2, RNF41,
ATG9A, CNOT11, UAP1, OR51E2, RAD23B, KCNJ8, TMTC1, CHST2, PPTC7, RPS6KA2, CYCS, IGFBP3, IL1R1, RGN, KIF23, NACC2, BLVRA, LTAP1, DEGS1, GID4, ACYP2, TAX1BP1, GABARAPL1, DERL1, ATP6V1D,
UTP3, CILP, GRPEL1, ALKBH5, TSKU, SIAH2, RTN4, CAV2, SMPD1, CRLS1, PALMD, OPA3, SPAG5, MARCHF10, RIMS3, DCXR, ADIPOR1, TMOD1, SFTPC, HHLA2, TMEM11, HAPLN2, PEX19, KLHL26, SIX4,
ATP1B3, TINF2, BFAR, CHP1, ACP2, LHPP, C10orf105, GJA5, NTN1, SEPHS2, S1PR4, KIF5C, ASS1, ING2, KPNA3, OAT, TUFT1, AHCYL1, SSR3, EID2, PREP, LOC119746555, CD300LG, CPEB4

Gene list: GTEx Nerve 20-29 vs 50-59
aging signature described by "GTEx [Tissue] [Background Age] vs [Sample Age]" (Genotype Tissue Expression)
